# GOBP_RESPONSE_TO_IONOMYCIN

Organism: Homo sapiens
Source: MSigDB 2026.2.Hs, GO biological process

response to ionomycin

Members (5):
PLCB1 ZNF683 CAV3 CD4 ZC3H12A

Exact source: GO:1904636
